GO term: 3-demethylubiquinol 3-O-methyltransferase activity
Species: Sus scrofa
Database: Gene Ontology annotations
Description: Catalysis of the reaction: a 3-demethylubiquinol + S-adenosyl-L-methionine = a ubiquinol + S-adenosyl-L-homocysteine + H+.
Identifier: GO:0061542
Synonyms: 3-demethylubiquinol-n 3-O-methyltransferase activity
Parent terms: is a O-methyltransferase activity; is a S-adenosylmethionine-dependent methyltransferase activity
Aspect: molecular function
Evidence codes: IEA electronic annotation

Genes annotated directly (1):
- COQ3 (coenzyme Q3, methyltransferase): enables, IEA
